# hereditary spastic paraplegia 64

Organism: Rattus norvegicus
Source: Rat Genome Database disease ontology annotations
Evidence codes: ISO sequence orthology

A hereditary spastic paraplegia that has material basis in mutation in the ENTPD1 gene on chromosome 10q24.

Genes annotated directly (1):
- Entpd1 (ectonucleoside triphosphate diphosphohydrolase 1): ISO from OMIM

Identifier: DOID:0110815
Synonyms: autosomal recessive spastic paraplegia 64; autosomal recessive spastic paraplegia type 64; SPG64
Parent terms: is a autosomal recessive disease; is a hereditary spastic paraplegia
